ZSCAN30 (zinc finger and SCAN domain containing 30)
Homo sapiens, ChEA3 tissue library, cervix

Content: genes co-expressed with the factor in samples of this tissue

Co-expressed genes (300):
KPNA5, ODF2L, ASTN2, AC008072.1, FAM241A, KIAA1328, FRK, FSIP2, TMEM182, PCDHA4, NOPCHAP1, MIPOL1, RPAP2, SULT1B1, ATP9B, CCDC125, NEDD4, ASB3, AL023806.1, WDPCP, ZNF37BP, FTO, CYSLTR1, ACADSB, BLOC1S6,
CFAP54, FGF13, L2HGDH, TBC1D8B, GSG1, PEX26, PARP15, KLRD1, REV3L, SFT2D2, TMEM45A, INTU, POTEI, FAM228B, ZNF562, ALG11, CCDC144BP, FARP1, CLN5, RP11-455G16.1, ZNF670-ZNF695, TCTN1, ORC4, SHISA9, VPS13B,
SMAD2, ZNF587, ZNF519, MTRFR, RNF115, SCAI, CCDC122, SHPRH, ATP10B, GADL1, LINC02210, S100PBP, MORC4, CFAP69, CCDC169, STK33, TRAPPC3L, FAM227A, ANKRD36BP2, ZC3H11D, APOL4, HTN1, LDHAL6CP, WTIP, B4GALNT2,
CDKL5, ZNF445, ADAM32, TIGD1, ECHDC2, FBXO15, PEAK1, ADAMTSL3, TFDP2, SPDYE16, RANBP17, UNC80, UBN2, ASH1L, METTL8, LRCH3, KCNB1, KCNV1, RASEF, AKAP5, UGGT2, EFHC1, SMYD4, ACSM2B, AKR1B15,
FBXL2, YAF2, MYLK3, NEB, TBC1D32, POTEC, CYB5R5, ANGEL2, ZYG11A, SLMAP, TOP6BL, PLEKHA1, EPPIN, ERVW-1, ZNF471, MMS22L, RP11-124L9.2, CFLAR, RP11-124L9.1, TOGARAM2, PATE4, ZNF814, CNKSR3, OPHN1, N4BP2L2,
L3MBTL1, GK5, HELB, SFXN2, HERC4, NFX1, TRAPPC2, C2CD3, ARID2, WHAMMP3, SCUBE3, AL354822.1, RILPL1, PSMD10P1, AGO3, SRGAP1, CEP95, USP34, RAD51D, ABCC9, RGPD8, TYW5, RP11-453N18.1, ATXN3, BPTF,
DCAF13P2, EFCAB3, HMGB1P23, MYORG, ZNF791, ZFYVE26, ZNF8, MON2, ZNF431, SCD5, ZNF37A, TANC2, DELEC1, SLC35D4, HELLS, CAPS2, PHC3, MPHOSPH9, B3GAT1, ZRANB3, THADA, MBD5, C15orf40, MBTD1, UBAP1L,
STPG1, NXNL2, LRP2BP, ADGB, RPL7P21, HINFP, WHAMMP2, ALMS1, RNF113B, ARID1B, AAK1, EFCAB6, PDE6A, NBPF9, ABI2, ZNF655, SLC60A2, RP11-203I2.2, CEP295, MAB21L3, RP11-749H20.3, DDX18P5, HNRNPMP1, MSI2, DPY19L3,
EYS, SHC4, ACOT11, UGT1A1, ZNF587B, ERVFRD-1, SLC25A16, WDR27, DOCK5, PANK2, RP11-420K10.1, SYNRG, CTD-2554C21.2, CTC-463N11.1, HUNK, C4orf36, RP11-823P9.3, AFG2A, C12orf76, TNRC6B, RP11-180P8.5, CYB5R4, FBXL20, DDHD1, PPIP5K2,
FRMD5, KIAA0825, NUTM2G, VPS26BP1, POLR2J3, NHLRC2, CTD-2083E4.5, INPP5B, ATXN2, GUSBP3, POLQ, AACS, CATSPER2, ANKLE2, LPP, LUC7L, RBM28, SLC35E3, ATM, ATAD5, PTGR2, WASH5P, RUFY2, SLC16A4, SLC27A5,
RPL7L1P2, ZNF674, MCM8, RGPD5, MPV17L, TMC2, TMEM192, NANOGP1, URB1, PFN1P2, RP11-395P16.1, ZC3H14, GPR137C, TNRC6A, IRAK1BP1, ZNF782, KDM5A, PDE10A, AVL9, KMT2A, ZNF789, CEP43, ZNF714, TRAPPC9, AC010240.2,
TUT4, PATJ, ANKRD36, GOLGA8R, METTL2B, RP11-1070B7.3, MDM4, DMTF1, TYRO3P, MEGF11, SIK2, RP11-322D14.1, CEP68, CHRNA7, ARL17A, SORBS2, CYP46A1, VPS13D, NF1, RP5-916O11.3, FAM186B, POLR2J2, RP11-162A12.3, PCNX1, SMG1
